# TUBGCP5

Organism: Homo sapiens
Source: miEAA, NPInter mature

microRNAs (10):
- hsa-miR-1200
- hsa-miR-1231
- hsa-miR-1302
- hsa-miR-2116-3p
- hsa-miR-26a-2-3p
- hsa-miR-26b-3p
- hsa-miR-329-3p
- hsa-miR-362-3p
- hsa-miR-379-3p
- hsa-miR-654-3p
